Relations of Saccharomyces cerevisiae SPP2 in curated interaction databases, through Pathway Commons

SPP2 interacts with CCR4 (BioGRID) [PMID 29158339]; NAB2 (BioGRID) [PMID 19840948]; PRP19 (IntAct/BioGRID) [PMID 11884590, 25561498]; SSA2 (IntAct) [PMID 19536198]; TAF4 (BioGRID) [PMID 12052880].
SPP2 is in a complex with BUD13 (IntAct) [PMID 14681455, 23742842]; BUD31 (IntAct) [PMID 14681455, 23742842]; CDC40 (IntAct) [PMID 14681455, 23742842]; CWC15 (IntAct) [PMID 14681455, 23742842]; CWC22 (IntAct) [PMID 14681455, 23742842]; CWC25 (IntAct) [PMID 14681455, 23742842]; CWC27 (IntAct) [PMID 14681455, 23742842]; ECM2 (IntAct) [PMID 14681455, 23742842]; ISY1 (IntAct) [PMID 14681455, 23742842]; MSL1 (IntAct) [PMID 14681455, 23742842]; PRP19 (IntAct) [PMID 14681455, 23742842]; SLU7 (IntAct) [PMID 14681455, 23742842]; SYF2 (IntAct) [PMID 14681455, 23742842].